Cell type: Germ cells, Embryos
Species: Mus musculus
Database: singleCellBase
Subtypes: Primordial germ cells
Papers: Molecular recording of mammalian embryogenesis | Epigenetic regulator function through Mouse gastrulation
Tissue: Embryos

Markers, PMID 31086336 (3):
Dppa3 Klf5 Pou5f1

Markers, PMID 32728215 (1):
- Dppa3 (developmental pluripotency-associated 3)
